Organism: Homo sapiens
Source: Enrichr library DisGeNET
Set type: genes associated with a disease
Resource: https://www.disgenet.org

Genes (43):
GJB6 CEP104 COCH ENPP1 DCLK1 SLC26A4 CDH13 SNCA GRM8 TGFBR1 RIMBP2 CCDC50 PDE8B SOX10 SH3BP2 MYO7A PRKACA ABCC6 SMAD3 USP8 AIP PDE11A CLC CALCR CUL4B
PRKAR1A ANK2 GJB2 SLC31A1 EVI5 BSND TP53 TMPRSS3 COL3A1 GNAS LDLR TGFBR2 KCNJ10 LRP2 ELN S100B KCNQ4 FBN1

Set: Linear atrophy
